GO term: autophagy
Species: Arabidopsis thaliana
Database: Gene Ontology annotations
Description: The cellular catabolic process in which cells digest cellular materials, such as organelles and other macromolecular constituents, or non-self materials such as intracellular pathogens. Autophagy serves to provide essential nutrients under conditions of cellular stress; or can remodel intracellular structures during cell differentiation.
Identifier: GO:0006914
Parent terms: is a catabolic process; is a process utilizing autophagic mechanism
Child terms with annotated genes: autophagy of mitochondrion (31); macroautophagy (69); microautophagy (11); autophagy of peroxisome (9); protein targeting to vacuole involved in autophagy (3)
Aspect: biological process
Evidence codes: IDA direct assay; IEA electronic annotation; IGI genetic interaction; IMP mutant phenotype; ISS sequence or structural similarity; TAS traceable author statement

Genes annotated directly (17):
- APG12B (Ubiquitin-like superfamily protein): acts upstream of or within, IGI with ATG12A PMID:20136727 | involved in, IEA
- APG5 (autophagy protein Apg5 family): acts upstream of or within, IMP PMID:16040659 | involved in, IEA
- APG7 (ThiF family protein): acts upstream of or within, ISS PMID:12070171
- APG8A (Ubiquitin-like superfamily protein): acts upstream of or within, ISS PMID:12070171
- APG8H (Ubiquitin-like superfamily protein): acts upstream of or within, ISS PMID:12070171
- APG9 (autophagy 9 (APG9)): acts upstream of or within, IMP PMID:12114572; ISS PMID:12114572 | involved in, IEA
- ARAC9 (RAC-like 9): involved in, IDA PMID:33794369
- AT3G61960 (Protein kinase superfamily protein): involved in, IDA PMID:21984698
- AT4G02030 (Vps51/Vps67 family (components of vesicular transport) protein): involved in, ISS
- AT4G30790 (autophagy-like protein): involved in, IMP PMID:24563201
- AtATG18a (Transducin/WD40 repeat-like superfamily protein): acts upstream of or within, IMP PMID:15860012 | involved in, IMP PMID:17098847; IMP PMID:19587533; IMP PMID:21395886
- ATCES1 (Alkaline phytoceramidase (aPHC)): acts upstream of or within, IDA PMID:29341143 | involved in, IEA
- ATG10 (autophagocytosis-associated family protein): acts upstream of or within, IMP PMID:18245858
- ATG12A (Ubiquitin-like superfamily protein): acts upstream of or within, IGI with APG12B PMID:20136727 | involved in, IEA
- ATG13 (Autophagy-related protein 13): involved in, IDA PMID:21984698; IEA
- BAG6 (BCL-2-associated athanogene 6): acts upstream of or within, IMP PMID:26739014
- TIP3;1 (Aquaporin-like superfamily protein): acts upstream of or within, TAS PMID:12941871

Genes annotated directly: involved in, IEA (7):
ATG18G, ATG6, ATG2, ATG18H, AT5G66930, AT3G18770, G18F

Further genes annotated to more specific terms (50):
AtCDC48B, AtCDC48C, AT2G32340, AT5G43930, NBR1, AT1G27530, ATG8C, AT3G18860, VPS25, ATG8E, ATG18B, VAMP724, VPS15, AT4G06676, ATG8H, AT1G49180, AT3G59950, ATYKT62, ATI2, AT1G05270, AT3G50590, ATG8F, ATG8D, VPS41, AT4G17790,
BI1, AT2G44140, CCP2, AT5G43560, AT1G71940, YKT61, ATG8B, AT1G04140, AT2G32760, ATG8G, VPS34, AT5G50230, AT3G14910, G18E, AT3G46220, ATI1, VAMP726, AT2G45990, CDC48, AT1G04300, AT4G09580, AT5G52330, ATG18D, ATG3, ATG18C
